Organism: Homo sapiens
Source: miEAA, NPInter mature

microRNAs (16):
hsa-miR-181b-3p hsa-miR-182-3p hsa-miR-186-3p hsa-miR-199a-5p hsa-miR-199b-5p hsa-miR-219a-5p hsa-miR-28-3p hsa-miR-3139 hsa-miR-330-3p hsa-miR-374a-3p hsa-miR-374b-3p hsa-miR-409-5p hsa-miR-4262 hsa-miR-543 hsa-miR-6835-3p hsa-miR-708-3p

microRNA set: RP3-486I3.7
